Organism: Mus musculus
Source: miEAA, miRTarBase mature

microRNAs (6):
- mmu-miR-466d-5p
- mmu-miR-466i-5p
- mmu-miR-466l-5p
- mmu-miR-466k
- mmu-miR-1904
- mmu-miR-544-3p

microRNA set: Cdh20
